Organism: Homo sapiens
Source: miEAA, GO Annotations indirect mature

microRNAs (278):
hsa-miR-543, hsa-miR-939-5p, hsa-miR-133a-3p, hsa-miR-6815-3p, hsa-miR-491-5p, hsa-miR-3162-5p, hsa-miR-19b-2-5p, hsa-miR-4427, hsa-miR-8073, hsa-miR-877-3p, hsa-miR-6506-5p, hsa-miR-1226-5p, hsa-miR-335-5p, hsa-miR-216b-3p, hsa-miR-4739, hsa-miR-151a-3p, hsa-miR-15a-5p, hsa-miR-153-3p, hsa-miR-23a-3p, hsa-miR-320a-3p, hsa-miR-5007-5p, hsa-miR-3150b-3p, hsa-miR-6839-5p, hsa-miR-204-3p, hsa-miR-222-3p,
hsa-miR-519c-3p, hsa-miR-4748, hsa-miR-421, hsa-miR-4433b-3p, hsa-miR-15b-5p, hsa-miR-4797-5p, hsa-miR-223-3p, hsa-miR-4710, hsa-miR-2355-3p, hsa-miR-3680-3p, hsa-miR-6879-3p, hsa-miR-10a-5p, hsa-miR-6794-3p, hsa-let-7b-5p, hsa-miR-140-5p, hsa-miR-6738-5p, hsa-miR-548c-3p, hsa-miR-6791-5p, hsa-miR-106b-5p, hsa-miR-676-3p, hsa-miR-4733-3p, hsa-miR-6780a-3p, hsa-miR-4668-5p, hsa-miR-3192-5p, hsa-miR-93-5p,
hsa-miR-4651, hsa-miR-4784, hsa-miR-4707-3p, hsa-miR-127-3p, hsa-miR-4786-3p, hsa-miR-519d-3p, hsa-miR-511-3p, hsa-miR-6781-5p, hsa-miR-6805-3p, hsa-miR-6734-5p, hsa-miR-181b-5p, hsa-miR-124-3p, hsa-miR-6722-5p, hsa-miR-670-5p, hsa-miR-26a-5p, hsa-miR-6758-5p, hsa-miR-4755-3p, hsa-miR-377-3p, hsa-miR-4505, hsa-miR-3609, hsa-miR-1306-3p, hsa-miR-526b-3p, hsa-miR-5691, hsa-miR-4745-3p, hsa-miR-186-5p,
hsa-miR-4727-3p, hsa-miR-6817-3p, hsa-miR-519b-3p, hsa-miR-1976, hsa-miR-101-3p, hsa-miR-652-3p, hsa-miR-1226-3p, hsa-miR-4314, hsa-miR-3937, hsa-miR-324-5p, hsa-miR-4464, hsa-miR-6778-3p, hsa-miR-603, hsa-miR-133b, hsa-miR-181a-5p, hsa-miR-4756-5p, hsa-miR-6856-5p, hsa-miR-4290, hsa-miR-7110-3p, hsa-miR-6727-3p, hsa-miR-8068, hsa-miR-5087, hsa-miR-150-5p, hsa-miR-3664-5p, hsa-miR-1914-3p,
hsa-miR-6847-3p, hsa-miR-8062, hsa-miR-7-5p, hsa-miR-128-1-5p, hsa-miR-373-3p, hsa-miR-4768-3p, hsa-miR-6881-3p, hsa-miR-6765-5p, hsa-miR-518c-5p, hsa-miR-3976, hsa-miR-6499-3p, hsa-miR-4279, hsa-miR-5695, hsa-miR-3675-3p, hsa-miR-4646-3p, hsa-miR-25-5p, hsa-miR-195-5p, hsa-miR-4433a-3p, hsa-miR-200c-3p, hsa-miR-622, hsa-miR-4262, hsa-miR-3194-3p, hsa-miR-3677-3p, hsa-miR-4684-5p, hsa-miR-155-5p,
hsa-miR-7856-5p, hsa-miR-6887-3p, hsa-miR-4646-5p, hsa-miR-873-5p, hsa-miR-128-2-5p, hsa-miR-4704-5p, hsa-miR-5587-5p, hsa-miR-3184-5p, hsa-miR-671-5p, hsa-miR-429, hsa-miR-6885-3p, hsa-miR-129-5p, hsa-miR-4680-3p, hsa-miR-3197, hsa-miR-1-3p, hsa-miR-1825, hsa-miR-378j, hsa-miR-2277-5p, hsa-miR-221-5p, hsa-miR-708-3p, hsa-miR-6760-5p, hsa-miR-6804-5p, hsa-miR-4677-3p, hsa-miR-3621, hsa-miR-6814-5p,
hsa-miR-4463, hsa-miR-8485, hsa-miR-5587-3p, hsa-miR-3143, hsa-miR-215-5p, hsa-miR-3163, hsa-miR-26b-5p, hsa-miR-1321, hsa-miR-3663-5p, hsa-miR-3655, hsa-miR-587, hsa-miR-6077, hsa-miR-651-3p, hsa-miR-663b, hsa-miR-504-3p, hsa-miR-744-5p, hsa-miR-20a-5p, hsa-miR-6878-5p, hsa-miR-608, hsa-miR-3670, hsa-miR-619-5p, hsa-miR-4292, hsa-miR-4448, hsa-miR-6867-5p, hsa-miR-8063,
hsa-miR-3925-3p, hsa-miR-4460, hsa-miR-122-5p, hsa-miR-4652-5p, hsa-miR-3191-3p, hsa-miR-1304-3p, hsa-miR-181c-5p, hsa-miR-5706, hsa-miR-5680, hsa-miR-6810-5p, hsa-miR-6842-3p, hsa-miR-4655-3p, hsa-miR-6773-3p, hsa-miR-4639-3p, hsa-miR-7152-3p, hsa-miR-20b-5p, hsa-miR-296-3p, hsa-miR-3153, hsa-miR-6504-3p, hsa-miR-212-5p, hsa-miR-200b-3p, hsa-miR-6784-5p, hsa-miR-6090, hsa-miR-143-5p, hsa-miR-181d-5p,
hsa-miR-19b-1-5p, hsa-miR-4725-5p, hsa-miR-4430, hsa-miR-5089-5p, hsa-miR-7111-3p, hsa-miR-34a-5p, hsa-miR-4308, hsa-miR-4796-3p, hsa-miR-200a-3p, hsa-miR-4258, hsa-miR-6795-3p, hsa-miR-6873-3p, hsa-miR-3614-5p, hsa-miR-4722-3p, hsa-miR-16-5p, hsa-miR-6834-5p, hsa-miR-1343-5p, hsa-miR-4802-3p, hsa-miR-6747-3p, hsa-miR-4455, hsa-miR-1304-5p, hsa-miR-4499, hsa-miR-6718-5p, hsa-miR-4477b, hsa-miR-423-5p,
hsa-miR-4465, hsa-miR-3617-5p, hsa-miR-3135b, hsa-miR-6513-3p, hsa-miR-6882-3p, hsa-miR-3940-3p, hsa-miR-1538, hsa-miR-17-5p, hsa-miR-3942-3p, hsa-miR-29b-2-5p, hsa-miR-5581-3p, hsa-miR-3144-5p, hsa-miR-203b-5p, hsa-miR-641, hsa-miR-215-3p, hsa-miR-6500-3p, hsa-miR-8055, hsa-miR-1-5p, hsa-miR-4717-3p, hsa-miR-371b-3p, hsa-miR-100-5p, hsa-miR-6826-3p, hsa-miR-3133, hsa-miR-519a-3p, hsa-miR-7151-3p,
hsa-miR-615-3p, hsa-miR-192-5p, hsa-miR-448, hsa-miR-3652, hsa-miR-548ah-5p, hsa-miR-500b-3p, hsa-miR-3178, hsa-miR-1911-3p, hsa-miR-6733-5p, hsa-miR-5698, hsa-miR-19a-5p, hsa-miR-1297, hsa-miR-5187-3p, hsa-miR-5194, hsa-miR-106a-5p, hsa-miR-4716-5p, hsa-miR-223-5p, hsa-miR-5787, hsa-miR-574-5p, hsa-miR-141-3p, hsa-miR-942-3p, hsa-miR-21-5p, hsa-miR-30a-5p, hsa-miR-135a-3p, hsa-miR-4782-5p,
hsa-miR-6782-5p, hsa-miR-508-5p, hsa-miR-6739-5p

microRNA set: septin complex (GO:0031105)
